microRNA: hsa-miR-138-5p (part 1 of 2)
Species: Homo sapiens
Database: DIANA-TarBase v9

Targets supported by Chimeric fragments (5):
FOXI3, RNF4, ZNF875, CCP110, CRKL

Targets supported by Chimeric fragments, HITS-CLIP (1):
- TRIM33 (tripartite motif containing 33)

Targets supported by Chimeric fragments, HITS-CLIP, Microarrays, PAR-CLIP (1):
- HNRNPUL1 (heterogeneous nuclear ribonucleoprotein U like 1)

Targets supported by Chimeric fragments, HITS-CLIP, Microarrays, PAR-CLIP, qCLASH (1):
FERMT2

Targets supported by Chimeric fragments, HITS-CLIP, PAR-CLIP (1):
DEK

Targets supported by Chimeric fragments, Microarrays, PAR-CLIP (1):
RARA

Targets supported by Chimeric fragments, PAR-CLIP (1):
KLHDC10

Targets supported by Chimeric fragments, qCLASH (1):
CCSAP

Targets supported by HITS-CLIP (2086):
A2M, AAAS, AAGAB, AATF, ABCA1, ABCA3, ABCA5, ABCB6, ABCB8, ABCC4, ABCC8, ABCD3, ABCD4, ABHD12, ABHD13, ABHD2, ABHD8, ABL1, ABL2, ABLIM1, ABR, ACBD3, ACIN1, ACKR3, ACO1,
ACSS2, ACTN2, ACTR1B, ACVR2B, ACYP2, ADAM10, ADAM23, ADAMTS4, ADARB1, ADAT1, ADCY3, ADD3, ADGRG1, ADGRV1, ADIPOR2, AFF2, AFF3, AFTPH, AGBL4, AGL, AGT, AHCYL2, AIMP2, AK5, AK6,
AKAP11, AKAP12, AKAP13, AKAP6, AKAP9, AKIRIN2, AKR1C2, ALDH1A3, ALDH1B1, ALDH6A1, ALDOA, ALG13, ALG8, ALG9, ALK, ALPL, ALYREF, AMFR, AMIGO3, ANAPC2, ANAPC7, ANK1, ANKFY1, ANKRD11, ANKRD12,
ANKRD13A, ANKRD13C, ANKRD24, ANKRD26, ANKRD36, ANKRD40, ANKRD50, ANKS1B, ANO4, ANXA11, ANXA6, ANXA7, AOC3, AP2A1, AP2A2, AP2M1, AP2S1, AP3B1, AP3D1, AP3M1, AP3M2, APBA1, APBA2, APBB3, APC2,
APH1B, AR, ARAP2, ARAP3, ARB2A, ARCN1, ARF1, ARF4, ARFGEF3, ARFRP1, ARHGAP11A-SCG5, ARHGAP20, ARHGAP26, ARHGAP31, ARHGAP32, ARHGAP35, ARHGAP5, ARHGEF10L, ARHGEF12, ARHGEF17, ARHGEF18, ARHGEF4, ARIH1, ARIH2, ARL9,
ARMC8, ARMCX2, ARMCX5-GPRASP2, ARNT, ARNT2, ARPC4, ARPP21, ASAP1, ASAP3, ASB1, ASB7, ASH1L, ASIC1, ASIC4, ASPHD1, ASXL3, ATF1, ATF2, ATF6, ATG14, ATG4C, ATL1, ATM, ATMIN, ATP11B,
ATP13A1, ATP13A2, ATP2B1, ATP2B4, ATP2C1, ATP5MK, ATP5PD, ATP6AP2, ATP6V0B, ATP6V1A, ATP6V1C1, ATP6V1D, ATP6V1E1, ATP8A2, ATP8B2, ATPAF1, ATRNL1, ATXN1, ATXN3, ATXN7, ATXN7L1, AUTS2, AXIN2, B3GALT5, B3GAT2,
B4GALNT1, B4GALT3, B4GALT5, B4GAT1, BACC1, BACE1, BACH2, BAG4, BAIAP2, BAIAP3, BBS10, BBS2, BBS7, BCAR3, BCAT1, BDH1, BECN1, BEX2, BEX3, BICD2, BICRAL, BIN3, BIRC6, BIVM-ERCC5, BLOC1S2,
BLTP1, BLTP3A, BLZF1, BMI1, BMP7, BMS1, BNIP2, BNIP3L, BOC, BOD1L1, BORCS8-MEF2B, BPNT2, BRAF, BRD10, BRIX1, BRPF3, BRSK2, BSDC1, BSN, BTAF1, BTD, BTG1, BUB1, C14orf119, C1orf115,
C1QB, C1QC, C1QL3, C21orf91, C2orf68, C3, C5orf22, C6orf132, C6orf89, C9orf72, CA10, CAB39, CABIN1, CABP1, CACNA1B, CACNA2D1, CACNA2D3, CACNB1, CACYBP, CADM4, CADPS2, CALCOCO2, CALM3, CAMK2G, CAMK2N1,
CAMKK2, CAMKV, CAMSAP2, CAMSAP3, CAMTA1, CAPNS1, CAPRIN1, CAPRIN2, CAPZA1, CARMIL2, CARNMT1, CASD1, CAV1, CBFA2T3, CBLL1, CCDC186, CCDC3, CCDC71, CCDC85A, CCDC88A, CCDC92, CCDC92B, CCNE1, CCNT2, CCPG1,
CCSER2, CCT7, CCT8, CD151, CD248, CD44, CD47, CD53, CD83, CDC25A, CDC42BPA, CDC42BPB, CDC42EP2, CDC42SE2, CDC5L, CDH5, CDK13, CDK14, CDK18, CDK2AP1, CDKL2, CDKL5, CDKN1C, CDR2L, CDS2,
CEBPG, CEBPZ, CELA3A, CELF3, CELSR2, CEMIP2, CENPE, CEP290, CEP350, CEP41, CEP43, CEP44, CEP68, CEPT1, CERCAM, CHADL, CHAF1A, CHD2, CHD4, CHD5, CHD6, CHD8, CHEK1, CHERP, CHGA,
CHL1, CHMP5, CHPF, CHRM3, CHRNB1, CHRNB2, CHST7, CHTOP, CIAO1, CILK1, CIPC, CKAP2, CLASP2, CLCC1, CLCN6, CLCN7, CLINT1, CLIP1, CLIP2, CLIP3, CLN8, CLOCK, CLPP, CLPTM1L, CLSTN2,
CLUH, CLVS2, CMYA5, CNEP1R1, CNKSR2, CNNM2, CNOT6L, CNOT8, CNTN2, CNTNAP2, CNTNAP5, COASY, COG6, COL25A1, COL3A1, COL8A1, COLEC12, COMMD3-BMI1, COMT, COPA, COPG1, COPG2, COQ3, CORO1A, COX15,
COX5B, CPEB3, CPLANE1, CPNE1, CPNE5, CPSF1, CPSF2, CPSF3, CPT2, CRACDL, CRB2, CRCP, CREB3L1, CREB3L4, CSDE1, CSF1R, CSMD1, CSMD2, CSNK1A1, CSNK1E, CSNK2B, CSTF2T, CSTPP1, CTDNEP1, CTDSPL2,
CTIF, CTNNA2, CTNND2, CTPS1, CTRC, CTSH, CTTNBP2, CUBN, CUL1, CUL2, CUL3, CUL4B, CUZD1, CX3CL1, CXXC5, CYB5D1, CYB5R1, CYBC1, CYFIP1, CYFIP2, CYP26B1, CYP4F3, CYTH2, CZIB, DAAM2,
DACT1, DAPK1, DAPK3, DBN1, DCBLD1, DCHS1, DCLK1, DCN, DCP2, DCPH1, DCTN1, DCX, DDX1, DDX17, DDX21, DDX24, DDX28, DDX3X, DDX3Y, DDX50, DDX52, DEDD, DENND3, DENND5B, DEPTOR,
DERPC, DET1, DFFA, DGKE, DGKI, DHCR7, DHX29, DHX35, DHX9, DIP2C, DIPK2B, DIRAS1, DIRAS2, DIS3, DISP2, DIXDC1, DKK1, DLG1, DLGAP1, DMAP1, DMXL2, DNAAF9, DNAH2, DNAJA1, DNAJA2,
DNAJB9, DNAJC11, DNAJC15, DNHD1, DNMT1, DNTTIP2, DOCK3, DOCK7, DOCK9, DOK6, DOLK, DOP1A, DOP1B, DOT1L, DPH1, DPP6, DPP8, DPYSL4, DPYSL5, DSC2, DSN1, DSTYK, DTNA, DTX2, DTX4,
DUSP1, DUSP14, DUSP4, DYNC1LI2, DYNC2H1, DYNC2I1, E2F3, EARS2, ECD, ECM1, ECPAS, ECT2, EDC4, EDEM3, EEA1, EFCAB14, EFCAB7, EFNA5, EGLN1, EHD3, EHF, EI24, EIF2AK3, EIF2AK4, EIF3G,
EIF3H, EIF3I, EIF3J, EIF4A1, EIF4ENIF1, EIF4G3, ELAPOR1, ELAVL2, ELFN2, ELOVL5, ELOVL7, ELP1, ELP6, EMC2, EMP1, EMSY, EMX2, EN2, ENAH, ENC1, ENOX1, ENPP2, ENSA, ENSG00000125695, ENSG00000173867,
ENSG00000197991, ENSG00000198211, ENSG00000249319, ENSG00000250644, ENSG00000255330, ENSG00000255639, ENSG00000255835, ENSG00000256500, ENSG00000257411, ENSG00000258529, ENSG00000258790, ENSG00000258881, ENSG00000259529, ENSG00000261582, ENSG00000262526, ENSG00000264324, ENSG00000266076, ENSG00000266953, ENSG00000267303, ENSG00000271741, ENSG00000272921, ENSG00000273217, ENSG00000281593, ENSG00000282034, ENSG00000282278,
ENSG00000283782, ENSG00000284820, ENSG00000285130, ENSG00000285238, ENSG00000285589, ENSG00000285625, ENSG00000285708, ENSG00000285816, ENSG00000285854, ENSG00000285868, ENSG00000285932, ENSG00000286192, ENSG00000287856, ENSG00000288591, ENSG00000288683, ENSG00000288725, ENSG00000290230, ENSG00000290315, ENTREP2, EOMES, EPB41L1, EPB41L2, EPB41L3, EPB41L4B, EPC2,
EPG5, EPHA6, EPHA7, EPHB6, ERAP1, ERCC4, ERCC5, ERH, ESD, ETF1, ETV1, ETV3, ETV5, EVI2A, EVI5, EVI5L, EVL, EXOC4, EXOC5, EXOC6, EXOC6B, EXOC7, EXT1, FAM120C, FAM131B,
FAM135B, FAM13B, FAM161B, FAM168A, FAM169A, FAM171A1, FAM171B, FAM193A, FAM20A, FAM219A, FAM24B-CUZD1, FAM50B, FAM76A, FAM89A, FANCA, FAT1, FAT2, FAT3, FAT4, FBLN1, FBN1, FBN2, FBXL17, FBXL4, FBXO28,
FBXO41, FBXO44, FBXO46, FBXO7, FBXW5, FBXW8, FDFT1, FEN1, FERMT1, FGF14, FGF2, FIBP, FIG4, FIGN, FIGNL1, FILIP1, FIP1L1, FKBP4, FKBP8, FLI1, FLRT1, FLT1, FMNL2, FMR1, FN3K,
FN3KRP, FNDC9, FNIP1, FOLR1, FOXC1, FOXN2, FOXO3, FOXP2, FOXP4, FRMD6, FRS2, FRY, FSTL5, FTSJ1, FUBP3, FURIN, FXR2, FYRD1, FZD2, FZR1, GAB2, GABPA, GABPB1, GABPB2, GABRA5,
GAD1, GAL3ST3, GALNS, GALNT1, GALNT10, GAP43, GAPVD1, GAS1, GAS7, GATAD2B, GBE1, GCAT, GEMIN4, GEMIN5, GET3, GFOD2, GFPT1, GFRA2, GGCX, GGPS1, GGT7, GID8, GIGYF2, GJD2, GMEB1,
GNAI1, GNAL, GNAO1, GNAQ, GNG13, GNG4, GNL1, GOLGA1, GOLGA2, GOLGA3, GOLGA4, GOLGA5, GOLGB1, GOLPH3L, GOLT1B, GPAA1, GPAT3, GPATCH2L, GPBP1, GPC2, GPC4, GPD1, GPD2, GPHN, GPKOW,
GPNMB, GPR137C, GPR158, GPR37, GPR37L1, GPR75, GPRASP3, GPSM2, GREB1, GRIA3, GRIK5, GRINA, GRK3, GRM1, GRM5, GRM7, GRN, GRPEL1, GRPR, GSK3B, GSKIP, GSR, GTF2A1, GTF2B, GTF3C4,
GTPBP1, GUCD1, GUCY1A2, GXYLT1, H2BC11, H2BC13, H2BC15, H2BC17, H2BC5, H2BC6, H2BC8, HACL1, HADH, HARS2, HCCS, HCLS1, HCN1, HDAC5, HDAC7, HEATR1, HEATR5A, HEATR5B, HECA, HECW2, HELZ,
HERC1, HERC3, HERPUD1, HERPUD2, HEXB, HEXIM1, HIP1, HIPK1, HIPK3, HIVEP3, HK1, HLA-DPA1, HLF, HMGB2, HOMER1, HP1BP3, HPS3, HRH2, HS6ST3, HSPA12A, HSPA4L, HTR2A, HTT, HYAL2, HYCC2,
HYDIN, HYLS1, IARS2, ICA1L, ICE1, ICE2, IDH2, IDH3G, IFFO1, IFITM10, IFTAP, IGF2BP1, IGF2R, IGFBP5, IGHMBP2, IL1RAP, IL33R, ILDR2, ILRUN, INA, INF2, INPP4B, INPP5D, INPPL1, INSR,
INTS10, INTS6, INTS8, IP6K1, IP6K2, IPCEF1, IPO13, IPO5, IPO8, IQCJ-SCHIP1, IQSEC3, IRAK1, IRF2BP2, ISOC2, ITFG2, ITGA1, ITGA7, ITGAV, ITGB2, ITM2C, ITPR1, ITPRID2, ITPRIP, ITSN2, IVNS1ABP,
JAKMIP1, JAKMIP2, JAM3, JAZF1, JKAMP, JMJD4, KANSL1, KARS1, KAT2B, KAT6B, KATNIP, KBTBD11-OT1, KBTBD2, KBTBD3, KCNB2, KCNH1, KCNH4, KCNH7, KCNJ3, KCNJ6, KCNK12, KCNK5, KCNMA1, KCNMB4, KCNN3,
KCNRG, KCNV1, KCTD13, KCTD16, KDM1B, KDM2A, KDM2B, KDM4B, KDM5A, KDM5B, KDM6B, KHDC4, KHDRBS3, KIAA0232, KIAA0753, KIAA0930, KIAA1549L, KIAA1671, KIF16B, KIF1B, KIF21A, KIF3A, KIF3C, KIT, KLC1,
KLF11, KLF7, KLHDC2, KLHDC9, KLHL12, KLHL15, KLHL21, KLHL22, KLHL24, KLHL8, KMT2E, KMT5B, KNDC1, KPNA1, KRR1, KSR1, KSR2, KTN1, L1CAM, LACTB2, LAMB1, LAMC1, LANCL1, LARP4, LARP4B,
LDB2, LDB3, LDHA, LDHB, LDLRAD4, LEMD3, LEO1, LGALS3, LGALSL, LHX2, LIN54, LIN7A, LIPG, LIX1L, LMAN1, LMBR1L, LMF2, LMO3, LMTK2, LNPK, LOC112694756, LOC128125822, LONP2, LPCAT2, LPGAT1,
LRCH3, LRIG2, LRIG3, LRP1B, LRP4, LRP5, LRRC14, LRRC8B, LRRC8D, LRRK1, LRRN2, LRRTM2, LRSAM1, LSM11, LSM6, LTBP1, LTBR, LTN1, LYPD1, LYST, LZTS1, LZTS2, LZTS3, MACO1, MAD1L1,
MAD2L1BP, MAEA, MAF, MAGEL2, MAGI1, MALT1, MAML2, MAML3, MAN2A2, MAN2B1, MANF, MAP1A, MAP1S, MAP2, MAP2K1, MAP2K4, MAP3K1, MAP3K5, MAP6, MAP6D1, MAPK14, MAPK6, MAPK8, MAPK8IP3, MAPK9,
MAPKAPK2, MAPRE3, MAPT, MARCHF2, MARCHF3, MARCHF6, MARCHF7, MARCKSL1, MAST1, MAST3, MAST4, MAT2A, MATR3, MBD5, MBNL1, MBNL2, MBNL3, MCM3AP, MCOLN1, MCTS1, MCTS2, MDGA1, ME3, MEAF6, MED12L,
MED14, MED24, MED28, MED6, MEGF9, MELTF, MEST, METAP1, METTL6, METTL9, MFF, MFHAS1, MFN2, MGA, MGAT5B, MGMT, MGRN1, MIA3, MICU3, MID1, MID2, MIER1, MLLT10, MLLT3, MLYCD,
MMAA, MME, MMS19, MMUT, MNT, MOSPD2, MPG, MPRIP, MRAS, MRPS14, MRPS22, MRPS30, MRTFB, MSANTD2, MSH2, MSH3, MSH4, MSI1, MSRA, MT-ND1, MTCL3, MTDH, MTF1, MTIF3, MTMR6,
MTPN, MTREX, MTSS1, MTURN, MXD4, MYBPC3, MYCBP2, MYCN, MYEF2, MYH14, MYH7, MYL12A, MYO1B, MYO1D, MYO5A, MYO5B, MYO9A, MYOM1, MYRIP, MYZAP, NAA25, NAA50, NABP1, NANS, NAP1L5,
NAPB, NAPEPLD, NASP, NAT10, NAT16, NAV1, NAV2, NBAS, NBEA, NBR1, NCAM2, NCBP3, NCEH1, NCOA1, NCOA2, NCOA3, NCOR2, NDC1, NDFIP1, NDN, NDRG2, NDRG3, NDRG4, NDUFC1, NDUFS1,
NECAP1, NEDD4, NEGR1, NEK7, NEXMIF, NFASC, NFATC3, NFYB, NIPA2, NIPSNAP3A, NISCH, NKAP, NLE1, NLGN1, NLGN3, NLGN4Y, NMT1, NOP56, NOVA2, NPAS2, NPEPPS, NPFFR2, NPHP3-ACAD11, NPLOC4, NPM1,
NPM3, NPTX1, NPTXR, NR2C2, NR2F2, NR4A1, NR4A3, NR5A2, NR6A1, NRAP, NRGN, NRXN1, NRXN3, NT5C2, NTN4, NUCB2, NUDT21, NUMBL, NUP133, NUP160, NUP214, NUP43, NUP62, NUP93, NUP98,
NXN, NYAP1, OAS3, OAZ2, OBSCN, OBSL1, ODC1, OGDH, OGT, OLFML2A, OPRD1, ORC2, ORMDL3, OSBP, OSBPL10, OSBPL1A, OSBPL6, OSBPL8, OSER1, OXCT1, OXR1, OXSR1, P2RX5, P2RX5-TAX1BP3, P3R3URF-PIK3R3,
PA2G4, PAAF1, PABPC1, PADI2, PAFAH1B1, PAIP2, PAK3, PAK6, PAN3, PARP12, PARP3, PARP8, PARPBP, PARVA, PBRM1, PBX2, PCBP3, PCDH1, PCDH11X, PCDH20, PCDH9, PCDHGC5, PCF11, PCGF5, PCID2,
PCLO, PCMT1, PCNP, PCNX1, PCSK5, PDE12, PDE1A, PDE4B, PDE4DIP, PDE8B, PDGFRB, PDHA1, PDIA6, PDS5B, PDZD2, PDZD4, PEAK1, PEBP1, PER2, PER3, PEX26, PEX5, PGAP1, PGBD2, PGBD5,
PGM2L1, PHACTR1, PHACTR2, PHB2, PHF14, PHF20, PHF20L1, PHF21A, PHF3, PHF8, PHIP, PHLDB2, PHLPP1, PHLPP2, PHTF1, PHTF2, PHYH, PHYHIPL, PI4KA, PI4KB, PIAS2, PIAS4, PICALM, PIGA, PIGK,
PIGM, PIK3R1, PIK3R3, PIK3R4, PIKFYVE, PIM2, PIP4K2A, PIP4K2B, PIP4K2C, PIP5K1C, PITPNB, PITX1, PJA1, PJA2, PKN1, PKP2, PLAA, PLAT, PLCE1, PLCG1, PLD3, PLEKHA1, PLEKHA6, PLEKHB1, PLEKHG3,
PLEKHM1, PLEKHM3, PLK2, PLOD2, PLPBP, PLPP1, PLS3, PLXNA1, PLXNA2, PLXNA4, PMEPA1, PML, PNISR, PNPLA3, PNPT1, PODN, PODXL2, POFUT1, POGZ, POLA2, POLD1, POLD2, POLH, POLR2E, POMT1,
POU3F3, PPDPF, PPFIA2, PPFIBP1, PPIL4, PPIP5K1, PPIP5K2, PPM1A, PPM1E, PPM1K, PPM1L, PPME1, PPP1CB, PPP1CC, PPP1R12B, PPP1R16B, PPP1R18, PPP1R2, PPP1R3B, PPP1R8, PPP2CB, PPP2R1A, PPP2R2B, PPP2R5D, PPP3CA,
PPP4R3B, PPP4R4, PPP5C, PPP6C, PPP6R2, PPP6R3, PRELP, PREPL, PRICKLE1, PRICKLE2, PRKAA2, PRKAG2, PRKAR2B, PRKG1, PRKRA, PRMT9, PRORP, PROSER3, PROX1, PRPF3, PRPF31, PRPF40A, PRPS2, PRR3, PRRC1,
PRRC2B, PRSS23, PRTG, PRUNE2, PSAT1, PSMA6, PSMB6, PSMC3, PSMC5, PSMD11, PSMD13, PSMD9, PTCD2, PTEN, PTP4A1, PTP4A2, PTPN1, PTPN13, PTPN5, PTPRD, PTPRK, PTPRM, PTPRO, PTPRR, PTPRT,
PUDP, PUM2, PUM3, PURB, PUS7L, PYCR2, QARS1, QKI, QPCT, QTRT1, R3HDM2, RAB22A, RAB40C, RAB4A, RAB5A, RAB6A, RABEP1, RABGAP1L, RAD21, RAD50, RAI1, RALGAPA1, RALGAPA2, RALGPS2, RANBP3L,
RANBP6, RANBP9, RAP1A, RAP1GAP, RAPGEF2, RAPGEF3, RAPH1, RASA1, RASAL2, RASGRF1, RASGRF2, RASGRP1, RASL10B, RASSF2, RB1CC1, RBBP4, RBBP6, RBBP7, RBFOX2, RBFOX3, RBM10, RBM12, RBM14-RBM4, RBM25, RBM27-POU4F3,
RBM39, RBM5, RBMS1, RBMS3, RCAN2, RCC1L, RCN1, RCOR3, RELCH, REPS1, RETREG1, RETREG2, REV3L, REXO1, RGPD3, RGS6, RGS7BP, RHOBTB2, RHOD, RHOF, RHOT1, RIMKLB, RIMS2, RIMS3, RING1,
RIT2, RMP64, RNF103, RNF123, RNF125, RNF13, RNF150, RNF181, RNF185, RNF19B, RNF217, RNF31, RNF40, RNF41, RNFT2, ROBO2, ROGDI, RORB, RPH3A, RPL13, RPL6, RPN1, RPP40, RPRD1B, RPRD2,
RPS6KA3, RPS6KA5, RPS6KB1, RPUSD3, RRAGA, RRAGB, RRM2B, RRP15, RRP1B, RSF1, RSPH9, RSRC1, RSRP1, RTF1, RTN2, RUBCN, RUFY3, RUNX1T1, RUSF1, SARS1, SATB1, SATB2, SAV1, SBF2, SCAF11,
SCAF8, SCAMP2, SCAP, SCARA3, SCHIP1, SCN1A, SCN1B, SCN2B, SCN3A, SCN8A, SCRT1, SEC14L1, SEC16A, SEC22A, SEC24A, SEC24D, SECISBP2, SECISBP2L, SEH1L, SEL1L, SELENOF, SELENON, SELENOO, SEMA4F, SEMA5A,
SEMA6D, SENP1, SENP2, SENP3, SENP3-EIF4A1, SEPTIN11, SEPTIN7, SERINC3, SESN1, SESTD1, SETBP1, SETD6, SETDB1, SETX, SEZ6, SF3A1, SFPQ, SFT2D2, SGIP1, SGK1, SGO2, SGTB, SH2D3C, SH3BGRL3, SH3GL2,
SH3GLB1, SH3GLB2, SH3PXD2A, SH3RF1, SHANK2, SHC1, SHE, SHISA5, SHISA9, SHKBP1, SHROOM2, SIAE, SIAH1, SIDT1, SIK3, SIX4, SIX5, SKIC2, SLC22A23, SLC24A2, SLC25A22, SLC25A46, SLC25A5, SLC26A2, SLC27A1,
SLC2A1, SLC30A1, SLC30A3, SLC30A5, SLC35B2, SLC35F1, SLC36A1, SLC38A10, SLC38A2, SLC39A6, SLC40A1, SLC41A1, SLC41A3, SLC43A2, SLC4A3, SLC4A7, SLC52A1, SLC5A3, SLC66A2, SLC6A1, SLC6A11, SLC6A12, SLC6A15, SLC6A6, SLC6A7,
SLC75A1, SLC7A11, SLC7A14, SLC7A3, SLC7A7, SLC7A8, SLC9A6, SLF2, SLIT1, SLITRK1, SLITRK3, SLITRK5, SLK, SLU7, SMAD1, SMAD2, SMAD7, SMAP1, SMARCA2, SMARCA4, SMARCAL1, SMARCB1, SMC1B, SMC2, SMCHD1,
SMCR8, SMPD3, SNAP91, SNCAIP, SNPH, SNRNP200, SNTA1, SNURF, SNX13, SNX14, SNX17, SNX2, SNX6, SOBP, SON, SORBS2, SORCS1, SORL1, SOX12, SOX13, SOX5, SPAG9, SPATA2, SPATA20, SPATS2L,
SPDL1, SPIDR, SPINDOC, SPOCD1, SPOPL, SPPL2A, SPRED1, SPTAN1, SPTB, SPTLC2, SREBF1, SRGAP1, SRGAP3, SRRM4, SRSF11, SRSF2, SRSF7, SRSF8, SRSF9, SS18L1, SSBP1, SSBP3, SSTR2, SSU72, ST3GAL6,
ST6GALNAC3, ST7, ST8SIA2, ST8SIA3, ST8SIA5, ST8SIA6, STAC2, STAM, STAM2, STAT1, STAT3, STAU2, STK10, STK35, STOML2, STRADA, STT3B, STUB1, STX16, STX16-NPEPL1, STX17, STX1B, STXBP5L, SUFU, SUGP1,
SULT4A1, SV2B, SYN1, SYNDIG1, SYNE1, SYNE2, SYNJ1, SYNJ2, SYNPO2, SYNPR, SYNRG, SYT11, SYT13, TADA2B, TAF15, TAF5L, TAGLN, TANC2, TAOK3, TAPT1, TASOR, TAX1BP1, TBC1D1, TBC1D14, TBC1D30,
TBC1D4, TBCD, TBCE, TBL1X, TBL1XR1, TBR1, TBX18, TBX3, TCAF1, TCEAL7, TCF12, TCF25, TCF3, TCF7L1, TCP1, TEF, TEK, TENM2, TENM4, TENT4A, TET3, TEX2, TFAP2A, TFCP2, TFDP2,
TFIP11, TGFBR1, TGFBR3, THBS1, THOC2, TIE1, TIMM17B, TIMM44, TIMP3, TIPARP, TLCD3A, TLE4, TLN2, TM2D3, TMBIM1, TMCC3, TMED10, TMED7, TMED8, TMEM108, TMEM132B, TMEM132D, TMEM14C, TMEM179, TMEM181,
TMEM205, TMEM218, TMEM240, TMEM25, TMEM256, TMEM35A, TMEM59, TMEM64, TMF1, TMOD2, TMPPE, TMSB10, TMTC1, TMTC3, TMTC4, TMUB2, TNFAIP1, TNFRSF11B, TNFRSF21, TNIK, TNKS2, TNPO1, TNPO2, TNS1, TNS2,
TOLLIP, TOMM40, TOMM70, TOPBP1, TOPORS, TOR1A, TOR1B, TOX2, TOX3, TPP1, TPP2, TPTEP2-CSNK1E, TRAF6, TRAM2, TRAP1, TRAPPC11, TRAPPC14, TRAPPC4, TRAPPC8, TRAPPC9, TRERF1, TRIB2, TRIM2, TRIM25, TRIM32,
TRIM37, TRIP10, TRIP12, TRMT10C, TRMT112, TRO, TRPC4AP, TRUB2, TSC1, TSC2, TSC22D2, TSEN34, TSHZ1, TSHZ2, TSLIG3B, TSPAN14, TSPYL4, TSR1, TTBK2, TTC1, TTC27, TTC28, TTC3, TTC39B, TTC7B,
TUB, TUBA8, TUBB2A, TUBB4B, TUG1, TUT4, TXLNG, TXN, TXNDC9, TYK2, U2SURP, UACA, UBA2, UBASH3B, UBE2D1, UBE2R2, UBL3, UBN1, UBQLN2, UBQLN4, UBR3, UBTD1, UBXN4, UBXN7, UCHL5,
UMPS, UNC119, UNC13A, UNC5A, UNC5D, UNC80, UPF2, UQCC1, UQCC2, UQCRC1, UQCRC2, UQCRFS1, UROD, UROS, USO1, USP11, USP14, USP24, USP28, USP33, USP42, USP47, USP7, USP9Y, UTRN,
VAC14, VAPB, VARS1, VASH2, VDAC3, VEZF1, VLDLR, VMA12, VMP1, VPS11, VPS13D, VPS18, VPS26A, VPS29, VPS35, VPS35L, VPS39, VPS45, VPS53, VPS8, VRK2, VSIR, VSTM2L, WAC, WAPL,
WASF1, WASHC4, WBP4, WDPCP, WDR13, WDR17, WDR44, WDR45B, WDR46, WDR47, WDR59, WDR6, WDR83OS, WFS1, WIPF2, WIPI1, WIPI2, WTAP, WWC3, XIRP2, XKR8, XPC, XPO5, XPO7, XRCC1,
XRCC5, YAP1, YEATS2, YES1, YIF1B, YOD1, YTHDC2, YTHDF1, YTHDF3, YWHAB, ZBED3, ZBED8, ZBTB11, ZBTB16, ZBTB18, ZBTB37, ZBTB41, ZBTB44, ZBTB46, ZBTB47, ZBTB6, ZC3H11A, ZC3H12C, ZC3H6, ZC3HAV1L,
ZCCHC10, ZCCHC12, ZCCHC24, ZDHHC14, ZDHHC17, ZDHHC21, ZDHHC22, ZDHHC5, ZFAND3, ZFAND6, ZFHX2, ZFHX4, ZFP36, ZFP91-CNTF, ZFYVE1, ZFYVE16, ZFYVE9, ZGRF1, ZHX3, ZMIZ2, ZMYM1, ZMYM2, ZMYM3, ZMYM5, ZMYM6,
ZNF106, ZNF207, ZNF213, ZNF275, ZNF30, ZNF319, ZNF335, ZNF337, ZNF428, ZNF436, ZNF471, ZNF507, ZNF518B, ZNF521, ZNF526, ZNF532, ZNF536, ZNF562, ZNF570, ZNF585A, ZNF587, ZNF587B, ZNF638, ZNF639, ZNF654,
ZNF672, ZNF704, ZNF71, ZNF777, ZNF780B, ZNF786, ZNRF1, ZRANB1, ZSCAN29, ZSWIM4, ZSWIM8

Targets supported by HITS-CLIP, Luciferase Reporter Assay, Microarrays, Other, Western Blot, qPCR (2):
VIM EZH2

Targets supported by HITS-CLIP, Luciferase Reporter Assay, Microarrays, Western Blot, qPCR (2):
- GNAI2 (G protein subunit alpha i2)
- MXD1 (MAX dimerization protein 1)

Targets supported by HITS-CLIP, Luciferase Reporter Assay, Microarrays, qPCR (1):
- CASP3 (caspase 3)

Targets supported by HITS-CLIP, Luciferase Reporter Assay, Western Blot (1):
- SIRT1 (sirtuin 1)

Targets supported by HITS-CLIP, Luciferase Reporter Assay, qPCR (1):
- ZEB2 (zinc finger E-box binding homeobox 2)

Targets supported by HITS-CLIP, Microarrays (56):
- KIF20A (kinesin family member 20A)
- SEC31A (SEC31 homolog A, COPII component)
- NHSL1 (NHS like 1)
- THAP11 (THAP domain containing 11)
- CENPF (centromere protein F)
- ACAT2 (acetyl-CoA acetyltransferase 2)
- DNER (delta/notch like EGF repeat containing)
- NUAK1 (NUAK family kinase 1)
- ATAD2 (ATPase family AAA domain containing 2)
- SRPRA (SRP receptor subunit alpha)
- ZHX2 (zinc fingers and homeoboxes 2)
- SPRY4 (sprouty RTK signaling antagonist 4)
- SUPT16H (SPT16 homolog, facilitates chromatin remodeling subunit)
- CDC45 (cell division cycle 45)
- OLFM4 (olfactomedin 4)
- H2AX (H2A.X variant histone)
- H2BC21 (H2B clustered histone 21)
- VCAN (versican)
- RARB (retinoic acid receptor beta)
- EPAS1 (endothelial PAS domain protein 1)
- SEMA6A (semaphorin 6A)
- CCNG1 (cyclin G1)
- SCG5 (secretogranin V)
- AGO2 (argonaute RISC catalytic component 2)
- MPHOSPH9 (M-phase phosphoprotein 9)
- IRS2 (insulin receptor substrate 2)
- PPP1R3C (protein phosphatase 1 regulatory subunit 3C)
- SLC7A2 (solute carrier family 7 member 2)
- PATL1 (PAT1 homolog 1, processing body mRNA decay factor)
- EID1 (EP300 interacting inhibitor of differentiation 1)
- PRAG1 (PEAK1 related, kinase-activating pseudokinase 1)
- GPRC5B (G protein-coupled receptor class C group 5 member B)
- CCND3 (cyclin D3)
- FUT8 (fucosyltransferase 8)
- PLAGL2 (PLAG1 like zinc finger 2)
- AGO1 (argonaute RISC component 1)
- RAVER1 (ribonucleoprotein, PTB binding 1)
- TMEM237 (transmembrane protein 237)
- MCM3 (minichromosome maintenance complex component 3)
- ASPM (assembly factor for spindle microtubules)
- DUT (deoxyuridine triphosphatase)
- PTTG1 (PTTG1 regulator of sister chromatid separation, securin)
- TYMS (thymidylate synthetase)
- RRM1 (ribonucleotide reductase catalytic subunit M1)
- BLM (BLM RecQ like helicase)
- DHTKD1 (dehydrogenase E1 and transketolase domain containing 1)
- H2BC14 (H2B clustered histone 14)
- DUSP16 (dual specificity phosphatase 16)
- DSEL (dermatan sulfate epimerase like)
- SERPINB2 (serpin family B member 2)
- SACK1D (scaffolding CK1 anchoring protein D)
- RCN2 (reticulocalbin 2)
- TSKU (tsukushi, small leucine rich proteoglycan)
- GOLIM4 (golgi integral membrane protein 4)
- PRIM1 (DNA primase subunit 1)
- ADAMTS1 (ADAM metallopeptidase with thrombospondin type 1 motif 1)

Targets supported by HITS-CLIP, Microarrays, PAR-CLIP (23):
- HES1 (hes family bHLH transcription factor 1)
- ARID1A (AT-rich interaction domain 1A)
- IRS1 (insulin receptor substrate 1)
- ZFP36L2 (ZFP36 like 2 zinc finger CCCH-type)
- PALLD (palladin, cytoskeletal associated protein)
- TPM4 (tropomyosin 4)
- ITGB4 (integrin subunit beta 4)
- CNOT3 (CCR4-NOT transcription complex subunit 3)
- PLXNB2 (plexin B2)
- CDK6 (cyclin dependent kinase 6)
- BRD4 (bromodomain containing 4)
- LAPTM4A (lysosomal protein transmembrane 4 alpha)
- VEGFA (vascular endothelial growth factor A)
- MTCL2 (microtubule crosslinking factor 2)
- JAG1 (jagged canonical Notch ligand 1)
- NFIB (nuclear factor I B)
- RMND5A (required for meiotic nuclear division 5 homolog A)
- SIN3A (SIN3 transcription regulator family member A)
- SMG7 (SMG7 nonsense mediated mRNA decay factor)
- DUSP6 (dual specificity phosphatase 6)
